Kinase: ADCK5 (aarF domain containing kinase 5)
Species: Homo sapiens
Database: KEA3, STRING library
Content: functional partners from STRING

Associated proteins (338):
ERAL1, ACTR1B, PDSS2, LIN9, KMO, PUF60, TONSL, ANKRD35, SCRT2, UNKL, CYP24A1, NDOR1, DGKQ, ARHGAP39, G3BP1, PPP1R16A, ITGB4, WDR97, SLC52A1, ANGPTL7, GPT, COQ9, POLDIP2, PITRM1, MECR,
MACROD1, NEIL3, PI4KA, MKLN1, CDK3, CLPB, PRKG2, SNRNP70, CHEK2, CD5L, TPST1, TRAPPC9, SLC9A8, ZNF250, DARS2, DUT, RPS21, EML3, NCOR2, CTDP1, CYC1, FCSK, PMPCB, PDK4, PNPLA7,
STOML2, EXOC3, RAD21, CENPL, NIF3L1, RABEPK, ZNF524, GMPS, MDN1, PRKAR1A, DPY19L4, COQ10B, VPS13D, NEURL1, KMT5A, COQ7, EXOSC4, UGT1A3, UNC93B1, CDK12, JMJD7, VPS13C, PDK1, TRMU, SDR39U1,
RHOT2, COQ6, POLR2M, SQLE, DNPEP, COQ10A, TTC38, NDUFA9, SEC23IP, ZFTRAF1, MYO18A, PLXNB2, VPS37C, FDXR, KIZ, MAD1L1, PSMD13, KCNE4, FTO, BCKDK, APOOL, ADAT3, SCYL2, FIG4, PARP10,
ZNF653, ACOX3, COMMD4, TLX2, MROH1, TELO2, TNS2, SMC3, PASK, UGT1A4, DALRD3, SCX, MRI1, AMDHD2, NPPC, ANKRD27, RIOK2, HGD, TATDN2, MAPK12, UQCRH, PRKG1, PDK3, COQ5, SLC39A4,
LYPD2, NHEJ1, HPD, MRGBP, TP53RK, UROD, AHRR, COQ2, VPS13B, CTU1, CPSF1, TBCE, PAM16, ETF1, ABHD16B, CLUH, ABHD6, NLN, TMEM252, HDDC3, UGT1A5, PEX6, IMMT, CNNM3, PRKAR2A,
C11orf68, UAP1, GLI4, AP5Z1, CNNM4, DLST, CHCHD2, PRR11, UNK, NNT, KDM5B, ABCF3, COQ3, CDK13, LRRC14, ZC3H3, UMPS, LRRC45, CSGALNACT1, CYB5R4, SLC50A1, SCRT1, BICD2, HAPLN1, DGKI,
ZNF707, APRT, POLQ, TMCO4, ANTKMT, TUBGCP6, COX10, RIOK1, ATF7IP, PRKAR1B, SLC9A6, HDAC10, CAMKK1, ADCK2, SMTNL1, RASA3, DCAF7, GGT6, HSD17B11, SLC9C1, EPRS1, PDK2, C1QBP, CFAP418, TRIM26,
ADCY10, PANX2, KLHL17, AMD1, MSRA, DGKA, SLCO3A1, PPCS, SLC9A3, STX10, ANAPC2, TCIRG1, BOP1, CHST8, NPAS2, COQ8A, MYZAP, RNPEPL1, CCDC61, COQ8B, PPCDC, CATSPERQ, GMDS, ABCF1, CARM1,
ALOX5AP, SLC9A9, PISD, ABTB1, DGKB, SYMPK, PAN3, FBXL19, SERHL2, SELENOM, DAPK3, LAX1, UAP1L1, COQ4, PDP2, GGPS1, CHODL, OTUD5, HGH1, TPI1, PLK3, TAFAZZIN, PDSS1, TRABD, INF2,
ABCD1, SACK1H, TSSK6, IPO9, PMPCA, PGAP3, RPS16, CPOX, PI4KB, MARCHF8, DGAT1, PSMA4, TIMM44, MIPEP, VPS13A, DGKE, PNPO, HMBS, SLC9A7, MRPL12, DEGS2, SLC52A2, DGKZ, CXXC1, SBF2,
CABLES2, GOLPH3, PDP1, MAPK11, CMBL, SNX3, RBBP8NL, KIFC2, LIPT2, CLEC16A, TCEANC2, SHARPIN, DNAJC2, MAMDC2, RPL35A, G3BP2, ERCC6, FREM2, DDX60, SLC68A1, RHBDL1, DDHD1, MOV10L1, ALKBH8, GPAA1,
VWA8, FECH, VAMP7, PEDS1, ALDH3A2, ALAD, NAPRT, TROAP, HOGA1, RILPL2, RAB5IF, DGKG, MRM1, FDPS, GAK, LAMA5, TSR1, AP5B1, PRKAR2B, DDHD2, PNPLA6, RPS6KA4, WDR81, FBXL6, PCYT2,
DDX60L, ADAM12, TFPI2, THOP1, XPNPEP1, CEP72, PPP3CA, CKAP2L, CNBD2, PECR, NPRL3, ACER3, ABCF2
